Therapeutic Target Database, literature-reported target

Drugs by highest clinical status
Terminated: Pepstatin (inhibitor)
Investigative: SC-5003 (inhibitor); L-mannitol derivative (inhibitor); PS-777621 (inhibitor); KNI-10006 (inhibitor); Leupeptin (inhibitor); E-64 (inhibitor)

Function: Participates in the digestion of the host hemoglobin. Initial cleavage at the hinge region of hemoglobin, than cleaves at other sites, leading to denaturation of the molecule and to further degradation.
Class: Peptidase
Synonyms: Plasmepsin I; PFAPG; Aspartic hemoglobinase I
Gene: Malaria PLA1
Target: Plasmodium Plasmepsin 1 (Malaria PLA1)
